Compound: SB-269970
Species: Homo sapiens
Database: DSigDB
Evidence: ChEMBL activity

Targets (1):
- HTR7 (5-hydroxytryptamine receptor 7)
